Gene set: Papiine alphaherpesvirus 2 uracil-DNA glycosylase (gene: UL2)
Species: Homo sapiens
Database: Enrichr library Virus-Host PPI P-HIPSTer 2020
Set type: human proteins that interact, or are predicted to interact, with a virus or viral protein
Resource: http://phipster.org/

Genes (14):
BAG3 CTNNB1 ELAVL1 FN1 GRB2 ITGA4 PSMA3 PTS RAD23B SRC SUMO2 UNG YWHAQ YWHAZ
